Calcium-activated potassium channel KCa2.3 (KCNN3)
Therapeutic Target Database, clinical trial target

Gene: KCNN3
Synonyms: Small conductance calcium-activated potassium channel protein 3; SKCa3; SKCa 3; SK3; KCa2.3; K3
Class: Voltage-gated ion channel
Function: Forms a voltage-independent potassium channel activated by intracellular calcium. Activation is followed by membrane hyperpolarization. Thought to regulate neuronal excitability by contributing to the slow component of synaptic afterhyperpolarization. The channel is blocked by apamin.

Drugs by highest clinical status
Clinical trial: dequalinium (blocker (channel blocker))
Investigative: CyPPA (activator); UCL1684 (blocker (channel blocker)); DC-EBIO (activator); UCL1848 (blocker (channel blocker)); apamin (blocker (channel blocker)); EBIO (activator); [14C]TEA (blocker (channel blocker))
